Organism: Danio rerio
Source: Alliance of Genome Resources disease annotations
Evidence codes: IEA electronic annotation

Associated genes (1):
- alkbh8 (alkB homolog 8, tRNA methyltransferase): implicated via orthology, IEA based on ALKBH8 (Hsa)

Disease: autosomal recessive intellectual developmental disorder 71
An autosomal recessive intellectual developmental disorder that has material basis in homozygous mutation in the ALKBH8 gene on chromosome 11q22.
Identifier: DOID:0081232
Synonyms: ALKBH8-RELATED CONDITION; autosomal recessive mental retardation 71; MRT71
Parent terms: is a autosomal recessive intellectual developmental disorder
